Organism: Caenorhabditis elegans
Source: Gene Ontology annotations
Aspect: biological process
Evidence codes: IBA biological aspect of ancestor; IGI genetic interaction; IMP mutant phenotype

Genes annotated directly (15):
- egl-8 (1-phosphatidylinositol 4,5-bisphosphate phosphodiesterase;1-phosphatidylinositol 4,5-bisphosphate phosphodiesterase beta egl-8;Phosphoinositide phospholipase C): involved in, IGI with ttx-7 PMID:22446320
- aex-5 (Endoprotease aex-5): involved in, IMP PMID:11804572
- aex-1 (C2 domain-containing protein aex-1): involved in, IMP PMID:11804572
- stau-1 (DRBM domain-containing protein): involved in, IBA
- syg-2 (Nephrin;Synaptogenesis protein syg-2): involved in, IMP (has input syg-1; occurs in HSN) PMID:21858180
- calf-1: involved in, IMP PMID:19718034
- R06F6.8 (Guanine nucleotide exchange factor subunit R06F6.8): involved in, IBA
- nid-1 (Nidogen): involved in, IMP PMID:12736328
- dlg-1 (Disks large homolog 1): involved in, IBA
- unc-26 (Synaptojanin): involved in, IGI with ttx-7 PMID:22446320
- cle-1 (Collagen alpha-1(XVIII) chain;Endostatin domain-containing protein;Fibronectin type-III domain-containing protein): involved in, IMP PMID:12736328
- strd-1 (STE20-related kinase adapter protein strd-1): involved in, IMP PMID:20023164
- ttx-7 (Inositol monophosphatase ttx-7): involved in, IMP PMID:17158747; IMP PMID:22446320
- unc-36 (Voltage-dependent calcium channel unc-36): involved in, IMP PMID:19718034
- ptp-3 (Tyrosine-protein phosphatase Lar-like;protein-tyrosine-phosphatase): involved in, IMP PMID:16107639

Further genes annotated to more specific terms (9):
- vps-4 (vesicle-fusing ATPase)
- rme-8 (J domain-containing protein)
- snx-1 (PX domain-containing protein)
- vps-35 (Vacuolar protein sorting-associated protein 35)
- unc-11 (Phosphatidylinositol-binding clathrin assembly protein unc-11)
- nrx-1 (Neurexin-3-beta)
- bam-2 (Neurexin-related protein bam-2)
- rab-6.2 (Ras-related protein rab-6.2)
- unc-76 (MitMem_reg domain-containing protein;UNC-76)

GO term: protein localization to synapse
Any process in which a protein is transported to, and/or maintained at the synapse, the junction between a nerve fiber of one neuron and another neuron or muscle fiber or glial cell.
Identifier: GO:0035418
Synonyms: protein localisation to synapse
Parent terms: is a protein localization to cell junction
Child terms with annotated genes: protein localization to postsynapse (6); gephyrin clustering involved in postsynaptic density assembly (2); protein localization to presynapse (1)
